Recurrent pharyngitis
Homo sapiens, Human Phenotype Ontology gene annotations

Increased susceptibility to pharyngitis, as manifested by recurrent episodes of pharyngeal infection that are unusual in frequency or severity for a healthy individual of the same age.

Identifier: HP:0100776
Synonyms: Chronic pharyngitis; Persistent pharyngitis; Pharyngitis, recurrent; Recurrent sore throat
Parent terms: is a Recurrent upper respiratory tract infections; is a Unusual pharyngitis

Genes with this phenotype in their diseases (11):
- XIAP (X-linked inhibitor of apoptosis): X-linked lymphoproliferative disease due to SH2D1A deficiency (OMIM:308240)
- PTPN22 (protein tyrosine phosphatase non-receptor type 22): Giant cell arteritis (ORPHA:397, occasional)
- TNFRSF1A (TNF receptor superfamily member 1A): Tumor necrosis factor receptor 1 associated periodic syndrome (ORPHA:32960, occasional)
- IRF4 (interferon regulatory factor 4): immunodeficiency 131 (OMIM:621097, 2/2)
- HLA-DRB1 (major histocompatibility complex, class II, DR beta 1): Giant cell arteritis (ORPHA:397, occasional)
- P4HA2 (prolyl 4-hydroxylase subunit alpha 2): Giant cell arteritis (ORPHA:397, occasional)
- NFKB2 (nuclear factor kappa B subunit 2): Deficiency in anterior pituitary function-variable immunodeficiency syndrome (ORPHA:293978, very frequent)
- SH2D1A (SH2 domain containing 1A): X-linked lymphoproliferative disease due to SH2D1A deficiency (OMIM:308240)
- HLA-B (major histocompatibility complex, class I, B): Giant cell arteritis (ORPHA:397, occasional)
- ALG12 (ALG12 alpha-1,6-mannosyltransferase): ALG12-CDG (ORPHA:79324, frequent)
- SLC29A3 (solute carrier family 29 member 3): H syndrome (ORPHA:168569, occasional)
